Organism: Homo sapiens
Source: Harmonizome dataset TargetScan Predicted Nonconserved microRNA Targets
Set type: microRNA
Association: target gene-microRNA associations predicted using nonconserved miRNA seed sequences
Measurement: association by computational motif search

Genes (603):
FITM2, LEKR1, CCHCR1, TRIM44, CDCP1, NFYB, ZFP36L1, TXLNB, HTR7, DCP2, METTL18, ESYT2, ZNF671, FOXJ3, RBBP8, NCKAP5, CELA2A, KDM5D, GREB1, LINC03042, TCERG1, ZBTB16, BCOR, MSH3, SMG7,
VWC2, GNAI1, PLEKHG7, CEP97, RBIS, CRELD2, ZIC2, KIF11, SLC30A5, C9orf78, GM2A, BLID, TGFBR1, MS4A15, CEACAM8, CXCR1, SPPL3, ASTN2, CELA2B, BCL2L13, LILRB5, ZNF143, EPCIP, PRIM2, C2orf68,
GALNT11, COL6A3, WRNIP1, ANKRD27, SPRED1, EDNRA, CNOT7, APOB, OTULINL, REG4, ASTN1, DDX42, LIMA1, BCHE, FJX1, MTG1, SPAG16, CHM, LATS1, SOWAHC, SUSD4, ABCB5, TRAT1, PKLR, GPR107,
ADRB2, UBA5, CHST12, USP4, RRS1, FAM217B, ABCA4, DGKI, ZC3HAV1, ABCB11, PHIP, R3HDM2, ZNF585B, HSPA9, CADPS2, SCUBE3, TBL2, GON7, C6orf141, FRMD6, DHFR2, MCU, CDH20, TMEM8B, NAA20,
UPRT, KCNIP4, SLC16A12, STARD4, RNF213, TRIM2, DCLK3, LANCL3, MRPS18C, ZNF704, ABCC12, SELENOK, ANAPC7, TXNRD3, APOBEC3F, TRAPPC12, PITPNC1, AMACR, PBDC1, PABPC5, SH3BGRL2, TSC22D3, RREB1, CFAP97D1, NPNT,
CFAP77, ACTN2, RASSF7, SLN, NOVA1, SLC49A4, YIPF2, FRK, EIF4G3, CARINH, KCTD6, KRTAP19-6, GSR, ESAM, CHMP4A, ATP8A2, YEATS2, UFSP2, EOMES, PDLIM3, CNNM1, PTGER2, RSAD1, CT62, B3GAT3,
PMM2, NKAIN2, GIT2, CSNK1A1L, ARL11, MC2R, GYG2, KCTD9, GDA, SNX22, EDAR, ZSWIM7, SRPRA, RPS6KC1, TFE3, LSMEM1, MYOC, L1TD1, HSD17B7, MRM2, HEPH, MAP3K8, LINC02874, SLC24A4, CRX,
SNRPD1, METTL25, IFNK, PPP6R2, NDUFS2, NR2E1, EXOC5, NMUR2, NFKBIL1, LTB4R, DERL3, CNST, RNFT2, SMIM7, SULT1C2, CAMSAP2, SLC43A1, ZNHIT6, NUDT13, PAK2, TOR1AIP2, HOXA1, ABHD11, WDR82, SPOCK2,
NR3C2, REM1, SLC17A8, JPH4, SLC12A3, CCL19, ZNF439, CNOT4, PROK2, DDHD1, AP1G1, SLC2A3, APTX, LMX1A, UNC5C, NCKIPSD, RAPGEF5, BICDL1, TPD52L2, HCP5, SLC14A1, GPR20, IL6ST, VWA8, EGR2,
SDK2, LTBP1, ZFP2, DNLZ, RGS1, MELTF, KMT5C, HIP1R, CHST4, HCFC1, MUC4, RAB42, C8orf58, MFSD11, GABRA1, RYR3, RHPN1, PRR20A, LILRB3, PLAGL2, TPST1, POLDIP3, NUP98, PTPRS, LAYN,
OSBP, PRR20E, PRR20D, PRR20C, PRR20B, CCDC185, TOR1A, NQO1, LMO2, ZC2HC1C, NFE2, MYOM3, BMPR1B, ZNF468, NWD2, POLR2E, EARS2, LSM14A, ITPRID1, BPIFA2, TMEM141, ARSB, EOGT, FYTTD1, IL2RB,
NSRP1, KRTAP10-9, SERAC1, DHCR24, KLHL27, TRAPPC13, PIN4, AHCTF1, SRRM3, EIF3I, RNF207, ARL2BP, FADD, SFRP4, FCHSD2, OBSL1, TFAP2C, KIAA0513, SERINC3, SLC25A21, DTWD1, CNPPD1, NKPD1, CLIC5, CCDC167,
REEP6, CASQ1, GPR146, RABL6, GJA5, CDCA7, TRAK1, RIT1, DYNC1LI2, ANTXR1, ALOXE3, PHLDA1, TACC1, DIAPH1, NRIP2, ERCC4, ZSCAN25, GTPBP8, PDAP1, TMEM63C, NUFIP1, PLA2G4E, CUL3, NCR3LG1, SASH3,
CCDC43, GOPC, TRAF3IP3, POFUT3, APPBP2, KALRN, NKX2-8, SEPTIN14, KCTD15, PFN4, SAXO2, PDLIM4, TNFSF15, ACAD9, KLHL22, SLC35A1, CCKAR, DISP3, TBC1D14, GRB10, BTC, NUP50, TMEM52B, STT3A, WDR20,
ATP6V1C1, SNIP1, KRT222, NAXD, SLC6A7, GZF1, RRN3, NECAB1, MATN2, ASF1B, CCM2, USF1, SPOP, RAB14, VPS4A, DNAJC11, AAGAB, PRKAA2, CDK18, CCDC107, FCAR, RASSF8, FGF1, AGAP3, CCNF,
CDC42BPG, LSM5, TXNDC15, KRTAP10-2, SPART, CCP110, PDK4, AFG2A, PODXL, EID1, TBC1D20, RHBG, MCTP1, VSX2, FOXL2NB, TIMP4, MICU2, DUS4L, PKIA, SIRAL2, LRRC18, MTCH2, TNIK, OCLN, SEZ6L,
IRF1, TMEM139, AAK1, XIRP1, NTRK2, PGF, CALHM2, SVOP, CHST11, HOPX, PACS2, NRP1, DPY19L1, HHLA1, GCA, ISM1, THEM6, NGB, HDAC6, ACTR8, AGBL4, PRPF18, ZMYND11, PTCD3, ABCA5,
CALML5, TAX1BP1, CD86, ATP1A2, CPAP, CES1, SH3PXD2B, SNX4, IL4R, TMEM214, POLR3B, HM13, SLC2A12, ICOSLG, DMTF1, SNED1, POLR2M, SPATA33, APPL1, TMEM138, TOLLIP, APBB1, FSTL1, TRIM24, RNF24,
CRKL, PSMD5, NEBL, TRAF1, MRPL57, SDR9C7, TGFA, SAMD4A, ITGA11, ZCCHC24, ILF3, CD164, KLHL20, BCLAF1, IL22, PGM2L1, ABRAXAS2, LOC100130357, F2RL3, CSNK1G1, SOSTDC1, PILRB, ABCC5, FASTKD2, GCOM1,
GNB1, MMP2, AGPAT3, TPRA1, AHSG, ZNF319, FOXN1, CLCN5, HIPK4, NR2C2AP, IL2RA, TMEM41A, TRIM37, GJB6, CKAP2L, ALDH8A1, POU2F2, PLA2G12A, SHPRH, ARHGAP12, UBIAD1, CCDC144A, DDHD2, ARHGAP42, RAB29,
PDE3A, LAX1, QDPR, TMED3, CCT3, RBFA, SIX2, CACNA1G, FAR1, SNX20, HMGCL, PGAM5, IL22RA1, F5, SLC16A9, MDN1, PHF20, RPF1, LOXL4, CDH17, PREX1, CPEB1, NUMBL, OLFM4, CACNA1A,
TMEM185A, CLDN12, GLUD2, STMN3, LRRTM4, MAGEB16, AKAP10, ACTN4, WNT5A, ZNF527, TEDDM1, PRMT5, ATG12, RILPL2, KANSL1, CDC27, ZNF33B, NAT16, TMEM86B, CCDC9B, CREG2, ILDR1, ERCC8, ZNF431, SEMA3D,
PDE4DIP, MFAP3L, ARHGEF33, MS4A7, SLC9A2, CAPRIN1, GABARAPL1, AP2B1, FBXO32, ABCB6, TFAP2B, UTRN, STIM1, MBOAT2, SLC22A10, CCDC77, GLI3, GFRA1, NFATC1, ANKRD28, ZNF33A, DDN, PDS5B, POLG, POLR2F,
PTAR1, ERLIN2, PDE4C, NUTM2D, GLIS3, CACHD1, SP140, NADK, GAS2L2, HSD3B2, CRLS1, BIVM, LRP2, RIMS3, ZNF268, SHC4, NRXN3, DGCR8, ITPRIPL2, BHLHE40, ELP5, FOXG1, SLC9A8, CDH1, PRR9,
PLRG1, SMKR1, MLH3

Set: hsa-miR-1237
microRNA 1237. microRNAs (miRNAs) are short (20-24 nt) non-coding RNAs that are involved in post-transcriptional regulation of gene expression in multicellular organisms by affecting both the stability and translation of mRNAs. miRNAs are transcribed by RNA polymerase II as part of capped and polyadenylated primary transcripts (pri-miRNAs) that can be either protein-coding or non-coding. The primary transcript is cleaved by the Drosha ribonuclease III enzyme to produce an approximately 70-nt stem-loop precursor miRNA (pre-miRNA), which is further cleaved by the cytoplasmic Dicer ribonuclease to generate the mature miRNA and antisense miRNA star (miRNA*) products. The mature miRNA is incorporated into a RNA-induced silencing complex (RISC), which recognizes target mRNAs through imperfect base pairing with the miRNA and most commonly results in translational inhibition or destabilization of the target mRNA. The RefSeq represents the predicted microRNA stem-loop. [provided by RefSeq, Sep 2009] (NCBI Entrez Gene Database, 100302280)
Link: http://www.targetscan.org/cgi-bin/targetscan/vert_70/targetscan.cgi?mirg=hsa-miR-1237
